Organism: Homo sapiens
Source: Enrichr library Rummagene kinases
Set type: gene sets mined from supplementary tables of open-access papers
Resource: https://rummagene.com/

Genes (1283):
A2M, ABCA1, ABCA6, ABCC3, ABCD1, ABHD8, ABI1, ABLIM3, ABRACL, ACER3, ACOD1, ACP2, ACP5, ACSL1, ACSS2, ACTN1, ACTR2, ACVR2A, ACVRL1, ADAM9, ADAMTS14, ADAMTS2, ADAMTSL4, ADAP2, ADGRE1,
ADGRE2, ADGRE5, ADPRH, AFDN, AGAP3, AGRN, AHNAK2, AIF1, AK4, AK4P3, AKR1A1, AKR1B1, ALAS1, ALCAM, ALDH1A1, ALDH1L2, ALDH2, ALDH3B1, ALDH7A1, ALOX5, ALPK1, ANKRD22, ANPEP, ANTXR1, ANXA2,
ANXA2P2, ANXA3, ANXA4, ANXA5, AP1B1, AP2M1, AP2S1, APBB2, APLP2, APOC1, APOE, AQP9, ARF1, ARHGAP17, ARHGAP18, ARHGAP22, ARHGAP24, ARHGAP31, ARHGEF10L, ARHGEF11, ARHGEF40, ARID3A, ARL11, ARL8B, ARPC1B,
ARPC2, ARPC3, ARPC5, ARPIN, ARRDC4, ARSB, ASAH1, ASAP1, ASAP2, ASB13, ASCL2, ASGR2, ASPH, ATF3, ATF5, ATG3, ATG7, ATP1B1, ATP1B3, ATP5F1C, ATP5MC3, ATP5MF, ATP6AP1, ATP6V0A1, ATP6V0B,
ATP6V0C, ATP6V0D1, ATP6V0D2, ATP6V0E1, ATP6V1A, ATP6V1B2, ATP6V1C1, ATP6V1E1, ATP6V1F, AXL, B3GNT5, B3GNT7, BACE2, BACH1, BASP1, BATF2, BATF3, BCAR1, BCKDK, BCL11A, BCL2A1, BEST1, BHLHE41, BID, BLNK,
BLTP3A, BLTP3B, BLVRB, BMP2, BMP2K, BRI3, BST1, BST2, BTK, C1QA, C1QB, C1QC, C2, C3, C3AR1, C5AR1, CA12, CABLES1, CALHM6, CAMSAP2, CAPG, CARD6, CARD9, CASKIN2, CASP1,
CAT, CBFA2T3, CBR1, CC2D2A, CCDC149, CCDC170, CCDC6, CCDC86, CCDC88A, CCL17, CCL18, CCL2, CCL22, CCL24, CCL3, CCL3L1, CCL3L3, CCL4, CCL4L1, CCL4L2, CCL7, CCL8, CCND1, CCNY, CCR1,
CD14, CD163, CD180, CD19, CD1D, CD209, CD22, CD24, CD274, CD276, CD300C, CD300E, CD300LF, CD302, CD33, CD36, CD38, CD40, CD59, CD5L, CD63, CD68, CD74, CD79A, CD80,
CD81, CD83, CD86, CD9, CDC42BPB, CDC42EP1, CDC50A, CDCP1, CDK18, CDKN1A, CDV3, CEBPA, CEBPB, CEBPD, CEBPG, CEP170, CEP41, CES1, CES1P1, CFB, CFD, CFP, CH25H, CHCHD10, CHI3L1,
CHIT1, CHP1, CHPT1, CIRSR, CKAP4, CLEC10A, CLEC12A, CLEC4A, CLEC4E, CLEC5A, CLEC7A, CLIC1, CLIC4, CLIP2, CLTA, CLTC, CMKLR1, CMPK2, CMTM6, CNDP2, CNP, CNRIP1, COL1A1, COL6A1, COL6A2,
COL8A2, COLEC12, COLGALT1, COMMD7, COPRS, CORO1B, CORO1C, COX5A, COX5B, COX6A1, COX8A, COXFA4, CPA3, CPEB4, CPED1, CPM, CPNE2, CPPED1, CPVL, CREB3L2, CREB5, CREG1, CRTAP, CRYL1, CSF1R,
CSF2RA, CSF2RB, CSF3R, CST3, CSTA, CSTB, CTBP2, CTNNA1, CTNND1, CTSA, CTSB, CTSC, CTSD, CTSH, CTSK, CTSL, CTSS, CTSV, CTSZ, CTTNBP2NL, CXCL1, CXCL10, CXCL11, CXCL12, CXCL16,
CXCL2, CXCL3, CXCL5, CXCL6, CXCL9, CXXC5, CYBB, CYBRD1, CYCS, CYFIP1, CYP1B1, CYP27A1, CYP2S1, CYRIA, CYSTM1, DAB2, DAGLA, DAPK1, DAPP1, DAZAP2, DBI, DDAH2, DDIAS, DENND1A, DENND2B,
DENND5A, DENND5B, DHRS3, DHX32, DHX58, DLL1, DMXL2, DNASE2, DNM1, DNMBP, DOCK4, DOCK7, DOK3, DPYSL2, DRAM1, DSC2, DSE, DST, DTX4, DUSP10, DUSP3, DUSP6, DYSF, E2F3, ECM1,
EDNRB, EEIG2, EFHD2, EFR3A, EGR2, EIF1B, EIF4A1, ELL2, ELOC, EMC3, EMILIN1, EMILIN2, EML1, EMP1, ENG, ENPP2, EOGT, EPAS1, EPB41L2, EPB41L3, EPDR1, EPHB2, EPHB3, EPHX1, EPSTI1,
ETS2, ETV5, EVI5, EXT1, F13A1, FABP3, FAM20A, FAM20C, FAM32A, FARP1, FASTKD5, FBN2, FBP1, FBXL5, FBXO6, FCER1G, FCGBP, FCGR1A, FCGR1BP, FCGR2A, FCGR2B, FCGR2C, FCGR3A, FCGR3B, FCGRT,
FCHO2, FCN1, FCN2, FCRL3, FCRL5, FECH, FES, FEZ1, FFAR2, FGD2, FGD4, FGD5, FGD6, FGL2, FGR, FHAD1, FILIP1L, FKBP15, FKBP1A, FKBP1C, FLNB, FLVCR2, FMN1, FMNL2, FN1,
FNDC3B, FNIP2, FOLR2, FOLR3, FOS, FOXRED2, FPR1, FPR2, FPR3, FRMD4A, FSCN1, FTH1, FTL, FUCA1, FUCA2, FXYD6, FXYD6P3, G6PD, GAA, GAB2, GAB4, GABARAP, GABARAPL1, GABARAPL2, GABARAPL3,
GAS2L1, GAS2L3, GAS6, GASK1B, GATM, GBP1, GBP2, GBP3, GCA, GCH1, GCLM, GFRA2, GGCT, GHITM, GLA, GLRX, GLT1D1, GLUL, GM2A, GMPR, GNA11, GNA12, GNAI2, GNB4, GNG12,
GNPDA1, GNS, GOLT1B, GPNMB, GPR137B, GPR153, GPR84, GPR85, GPX3, GPX4, GRB2, GRHPR, GRINA, GRK3, GRN, GSAP, GSN, GSR, GSTO1, GSTP1, GSTT2, GSTT2B, H1-0, H2AJ, HAVCR2,
HCAR2, HCAR3, HCK, HDDC2, HEBP1, HEXB, HHEX, HHIPL1, HINT3, HIP1, HIPK3, HK2, HK3, HLA-DMA, HLA-DMB, HLA-DOA, HLA-DQA1, HLA-DQA2, HLA-DQB1, HLA-DQB2, HLA-DRA, HLA-DRB1, HLA-DRB3, HLA-DRB4, HLA-DRB5,
HMGN2, HMOX1, HNMT, HOXB6, HPF1, HRH1, HSBP1, HSD3B7, HSPB1, HVCN1, HYAL2, ICAM1, IDH1, IDH3A, IER3, IER3IP1, IFI27, IFI27L1, IFI27L2, IFI30, IFI35, IFI44, IFI44L, IFIH1, IFIT1,
IFIT1B, IFIT2, IFIT3, IFITM2, IFITM3, IFNAR1, IFNGR2, IGF1, IGF2BP1, IGF2BP3, IGSF21, IGSF6, IL13RA1, IL18, IL1B, IL1RN, IL27, IL3RA, IL4I1, IMPA2, ING2, INHBA, INKA2, IPCEF1, IPO7,
IQGAP1, IQSEC2, IRAK3, IRF2, IRF5, IRF7, IRF8, ISG15, ISOC2, ITGA9, ITGAX, ITGB5, ITLN1, ITLN2, ITPRIPL2, ITSN1, JCHAIN, JDP2, JPH4, JUP, KARS1, KCNE3, KCNJ5, KCNK13, KCNMA1,
KCNQ1, KCTD12, KCTD20, KDELR1, KDM5D, KIAA0513, KIAA0930, KIF13A, KIFC3, KITLG, KLF4, KLHDC7B, KLHDC8B, KLHL14, KMO, KPNA4, KREMEN1, KYNU, LACTB, LAIR1, LAIR2, LAMB2, LAMC1, LAMP2, LAMP5,
LAP3, LAT2, LGALS1, LGALS2, LGALS3BP, LGALS9, LGALS9B, LGALS9C, LGMN, LHFPL2, LIF, LILRA1, LILRA2, LILRA3, LILRA4, LILRA5, LILRA6, LILRB1, LILRB2, LILRB5, LIMK1, LIPA, LITAF, LMO2, LMTK1,
LPAR1, LPCAT2, LPL, LRP1, LRRC25, LRRC59, LRRK1, LRRK2, LSM10, LST1, LTA4H, LTBP2, LTBR, LY6E, LY86, LYL1, LYN, LYRM2, LYSET, LYSMD2, LYVE1, LYZ, MACC1, MAFB, MAFF,
MAFG, MAK16, MAP1A, MAP1LC3B, MAP1LC3B2, MAP7, MAPKAPK3, MAPRE1, MARCKS, MARCO, MARVELD1, MCEMP1, MCOLN1, MCTP1, MCU, MCUR1, ME1, MED11, MEF2A, MEF2C, MEFV, MERTK, METRNL, MFSD1, MGLL,
MGST3, MILR1, MIS12, MITF, MMP12, MMP14, MMP17, MMP19, MMP2, MMP9, MNDA, MOB1A, MOSPD1, MPEG1, MPO, MPP1, MPZL1, MRAS, MRC1, MRPL15, MRPL16, MRPL24, MRPS18B, MRRF, MS4A1,
MS4A14, MS4A4A, MS4A4E, MS4A6A, MS4A6E, MS4A7, MSR1, MSRB1, MTCL2, MTHFD2, MTMR6, MTPN, MX1, MX2, MXD1, MYD88, MYDGF, MYO1E, MYOF, NAA20, NAA38, NAGK, NAIP, NAMPT, NAPA,
NAV1, NCEH1, NCF1, NCF1B, NCF1C, NCF2, NCF4, NCK1, NCOA4, NDRG2, NDRG3, NDST1, NDUFAF4, NDUFS4, NECTIN2, NEDD1, NEK6, NEU1, NEXN, NFAM1, NFE2, NFE2L1, NFE2L2, NFIC, NFKBIE,
NHLRC3, NHSL1, NHSL3, NIBAN2, NIBAN3, NINJ1, NIPSNAP3A, NIPSNAP3B, NLN, NLRC4, NLRP12, NLRP3, NME6, NMI, NPC2, NPL, NPR1, NRBF2, NRIP3, NRP1, NRP2, NT5C3A, NUB1, NUDT16, NUPR1,
NXT2, OAS1, OAS2, OAS3, OAT, OAZ1, OAZ2, OCEL1, OGFRL1, OLFML2B, OLR1, OSCAR, OSGIN1, OSGIN2, OSTC, OTUD1, OTULINL, P2RY13, P2RY6, P3H2, PADI2, PAIP2, PAK1, PAPSS2, PAX5,
PAX8, PDCD1LG2, PDE4A, PDE6G, PDGFB, PDGFC, PDK4, PDLIM1, PDLIM4, PEA15, PECAM1, PELI2, PFDN2, PFKFB2, PGD, PGPEP1, PHACTR1, PHLDA3, PI4K2A, PIGA, PIK3AP1, PILRB, PLA2G15, PLA2G2D, PLA2G4A,
PLA2G4C, PLA2G7, PLAC8, PLAU, PLAUR, PLB1, PLBD1, PLBD2, PLCG2, PLD3, PLD4, PLEK, PLEKHA4, PLEKHB2, PLIN3, PLPBP, PLPPR2, PLSCR1, PLTP, PLXDC2, PLXNB2, PMP22, PNKD, PNPO, POMP,
POU2F2, PPBP, PPFIBP1, PPFIBP2, PPIA, PPIC, PPIF, PPP1R14B, PPT1, PRAM1, PRCP, PRDX1, PRDX3, PRDX6, PRELID3B, PRG2, PRKACA, PRKAR2A, PRKAR2B, PRKCD, PRUNE2, PRXL2A, PRXL2C, PSAP, PSD3,
PSENEN, PSMA6, PSMB2, PSMB4, PSMB7, PSMD7, PSME2, PSTPIP2, PTAFR, PTCRA, PTGER2, PTGS1, PTK2, PTMS, PTPN12, PTPRF, PTPRH, PTPRO, PVR, PWWP2B, PXDC1, PYGL, PYHIN1, QKI, QPCT,
QSER1, RAB13, RAB1A, RAB20, RAB31, RAB32, RAB39A, RAB3IL1, RAB42, RAB5C, RAB5IF, RAB7A, RAB7B, RAB8A, RAB9A, RAC1, RAD23B, RALB, RALGPS2, RAP2B, RASAL2, RASGEF1B, RASGRF1, RASGRP4, RASSF3,
RASSF4, RASSF8, RB1, RBM47, RBMS2, RCAN1, RDX, RGL1, RGS18, RHOB, RHOBTB1, RHOBTB3, RHOG, RHOQ, RIMOC1, RIN2, RIN3, RIPOR1, RNASE1, RND3, RNF13, RNF130, RNF135, RNF14, RNF141,
RNF144B, RNF19B, RNF217, RNPEP, RP2, RPL28, RPS4X, RRAGD, RRAS, RRM2B, RSAD2, RTCB, RTL5, RTL8A, RTL8B, RTL8C, RTN1, RTN2, RTN3, RTN4, RUBCNL, RUSC2, RXRA, S100A11, S100A13,
S100A16, S100A6, S100A8, S100A9, S100B, SAMD4A, SASH1, SAT1, SATB2, SAV1, SBF2, SCARB1, SCARB2, SCIMP, SCN1B, SCP2, SCPEP1, SCRN1, SDC2, SDC3, SDC4, SDCBP, SDSL, SECTM1, SELENOF,
SELENOP, SEPTIN10, SERINC2, SERPINA1, SERPINB6, SERPINB9, SERPINE1, SERPINF1, SERPING1, SGK1, SGPL1, SH2B2, SH2B3, SH3BGRL3, SH3PXD2B, SHB, SHE, SHTN1, SIDT2, SIGLEC1, SIGLEC10, SIGLEC11, SIGLEC14, SIGLEC16, SIGLEC24P,
SIGLEC5, SIGLEC6, SIGLECL1, SIRPA, SKAP2, SLAMF7, SLAMF8, SLC11A1, SLC12A8, SLC15A3, SLC1A3, SLC22A23, SLC25A19, SLC25A33, SLC25A5, SLC29A1, SLC29A3, SLC2A6, SLC31A1, SLC31A2, SLC35A4, SLC35F6, SLC37A2, SLC38A6, SLC39A1,
SLC40A1, SLC43A2, SLC46A1, SLC48A1, SLC6A12, SLC7A11, SLC7A7, SLC7A8, SLC8A1, SLCO2B1, SMIM20, SMIM3, SMIM30, SNN, SNTB1, SNX10, SNX17, SNX2, SNX27, SNX3, SNX6, SNX8, SNX9, SOCS2, SOD2,
SORBS3, SORT1, SOWAHC, SPARC, SPART, SPATS2L, SPECC1, SPI1, SPIB, SPIC, SPINT2, SPIRE1, SPOCD1, SPP1, SPR, SPRED1, SQOR, SQSTM1, SRBD1, SRC, SRGN, SRXN1, ST14, ST3GAL6, STAB1,
STAC, STAC3, STARD8, STAT1, STEAP3, STEAP4, STK38L, STON2, STX11, SUCNR1, SULF2, SUMO3, SUSD1, SWAP70, SYK, SYNGR2, TALDO1, TASL, TATDN3, TAX1BP3, TBC1D1, TBC1D8, TBC1D9, TBL1X, TBL1Y,
TCEAL3, TCEAL5, TCEAL8, TCF4, TCF7L2, TCL1A, TCN2, TEC, TFEC, TGFA, TGFBI, TGFBR1, TGM2, THBD, THBS1, TIMD4, TIMP1, TIMP2, TKT, TLE1, TLR2, TLR4, TLR6, TLR7, TLR8,
TMCC3, TMED10, TMED2, TMEM106A, TMEM167B, TMEM176A, TMEM176B, TMEM268, TMEM273, TMEM37, TMEM51, TMEM53, TMEM86A, TMSB4X, TMX2, TNFAIP2, TNFAIP6, TNFRSF13C, TNFRSF1A, TNFRSF21, TNFSF13, TNFSF13B, TNS1, TNS3, TOMM20,
TP53I11, TPD52L2, TPMT, TPP1, TREM1, TREM2, TRIB1, TRIB3, TRIO, TRIP10, TRPM4, TSG101, TSHZ3, TSKU, TSPAN15, TSPAN33, TSPAN4, TSPO, TTC7B, TTYH3, TUBA1A, TUBA1B, TUBA1C, TUBB6, TXN,
TXNRD1, TYMP, TYROBP, UBB, UBE2A, UBE2D1, UBE2E2, UBE2J1, UBE2L6, UBTD2, UGP2, UNC13B, UQCRB, UQCRFS1, UQCRFS1P1, USP18, USP41P, USP6NL, VAMP3, VAMP5, VAMP8, VASH1, VASP, VAT1, VCAN,
VEGFA, VEGFB, VIM, VPS35, VPS37C, VSIG4, WARS1, WBP2, WDFY1, WDFY3, WDFY4, WLS, WSB2, WWC2, WWP1, XCR1, YBX1, YBX3, ZBTB38, ZBTB47, ZEB2, ZFAND5, ZFHX3, ZG16B, ZNF358,
ZNF366, ZNF385A, ZNF516, ZNF629, ZNF703, ZNF768, ZSWIM6, ZYX

Gene list: PMC9288243-NIHMS1809392-supplement-Supplementary Table 1.xlsx-IFNAR RDV 14dpi-Expression Values Of Genes That Are Downregulated At 14Dpi Lungs Upon anti-IFNAR Remdesivir IR Treatment INSR
Study: PMC9288243
